Compound: dimethyl sulfoxide
Species: Homo sapiens
Database: DSigDB
Evidence: PubChem bioassay activity

Targets (1):
- NFE2L2 (NFE2 like bZIP transcription factor 2): Ratio Potency (uM) 61.1306 uM
